# Congenital muscular dystrophy (disorder)

Organism: Homo sapiens
Source: DisGeNET, curated associations
Class: Disease or Syndrome

Associated genes (6):
- LAMA2 (laminin subunit alpha 2): score 0.50; GENOMICS_ENGLAND; 0 papers
- POMK (protein O-mannose kinase): score 0.41; GENOMICS_ENGLAND; 1 papers
- CRPPA (CDP-L-ribitol pyrophosphorylase A): score 0.41; GENOMICS_ENGLAND; 1 papers
- DAG1 (dystroglycan 1): score 0.40; GENOMICS_ENGLAND; 1 papers
- ITGA7 (integrin subunit alpha 7): score 0.40; GENOMICS_ENGLAND; 1 papers
- SYNE2 (spectrin repeat containing nuclear envelope protein 2): score 0.30; GENOMICS_ENGLAND; 1 papers

UMLS: C0699743
